Organism: Homo sapiens
Source: miEAA, GO Annotations indirect mature

microRNAs (14):
- hsa-miR-1180-5p
- hsa-miR-128-3p
- hsa-miR-133a-3p
- hsa-miR-140-3p
- hsa-miR-203b-5p
- hsa-miR-216a-3p
- hsa-miR-3681-3p
- hsa-miR-3914
- hsa-miR-4281
- hsa-miR-6718-5p
- hsa-miR-6746-5p
- hsa-miR-7114-3p
- hsa-miR-760
- hsa-miR-873-5p

microRNA set: prostaglandin-F synthase activity (GO:0047017)
